microRNA: mmu-miR-6915-3p
Species: Mus musculus
Database: DIANA-TarBase v9

Targets supported by HITS-CLIP (1):
Bag4
